Disease: autosomal recessive limb-girdle muscular dystrophy
Species: Homo sapiens
Database: Alliance of Genome Resources disease annotations
Description: A limb-girdle muscular dystrophy has material basis in autosomal recessive inheritance.
Identifier: DOID:0110274
Synonyms: recessive limb-girdle muscular dystrophy
Parent terms: is a autosomal recessive disease; is a limb-girdle muscular dystrophy
Child terms with annotated genes: autosomal recessive limb-girdle muscular dystrophy type 28 (1); autosomal recessive limb-girdle muscular dystrophy type 26 (1); autosomal recessive limb-girdle muscular dystrophy type 23 (1); autosomal recessive limb-girdle muscular dystrophy type 27 (1); autosomal recessive limb-girdle muscular dystrophy type 29 (1); myofibrillar myopathy 1 (2); autosomal recessive limb-girdle muscular dystrophy type 2Z (1); autosomal recessive limb-girdle muscular dystrophy type 2A (1); autosomal recessive limb-girdle muscular dystrophy type 2B (2); autosomal recessive limb-girdle muscular dystrophy type 2C (1); autosomal recessive limb-girdle muscular dystrophy type 2D (2); autosomal recessive limb-girdle muscular dystrophy type 2E (1); autosomal recessive limb-girdle muscular dystrophy type 2F (1); autosomal recessive limb-girdle muscular dystrophy type 2G (1); autosomal recessive limb-girdle muscular dystrophy type 2H (3); autosomal recessive limb-girdle muscular dystrophy type 2J (1); autosomal recessive limb-girdle muscular dystrophy type 2L (2); autosomal recessive limb-girdle muscular dystrophy type 2Q (1); autosomal recessive limb-girdle muscular dystrophy type 2S (1); autosomal recessive limb-girdle muscular dystrophy type 2W (1); autosomal recessive limb-girdle muscular dystrophy type 2Y (1); autosomal recessive limb-girdle muscular dystrophy type 2X (1); autosomal recessive limb-girdle muscular dystrophy type 2O (1); autosomal recessive limb-girdle muscular dystrophy type 2P (1); autosomal recessive limb-girdle muscular dystrophy type 2T (1); autosomal recessive limb-girdle muscular dystrophy type 2U (1); autosomal recessive limb-girdle muscular dystrophy type 2M (1); autosomal recessive limb-girdle muscular dystrophy type 2K (1); autosomal recessive limb-girdle muscular dystrophy type 2N (1); autosomal recessive limb-girdle muscular dystrophy type 2I (1); muscular dystrophy-dystroglycanopathy type B14 (1); muscular dystrophy-dystroglycanopathy type C12 (1); muscular dystrophy-dystroglycanopathy type C8 (1)
Evidence codes: IAGP association of genotype and phenotype; IEA electronic annotation

Associated genes (5):
- TRIM3 (tripartite motif containing 3): implicated via orthology, IEA based on tn (Dme)
- SNUPN (snurportin 1): implicated via orthology, IEA based on Snup (Dme)
- POMT2 (protein O-mannosyltransferase 2): implicated, IAGP PMID:17923109
- POGLUT1 (protein O-glucosyltransferase 1): implicated via orthology, IEA based on rumi (Dme)
- TRIM2 (tripartite motif containing 2): implicated via orthology, IEA based on tn (Dme)

Further genes annotated to more specific terms (31):
- TRAPPC11 (trafficking protein particle complex subunit 11)
- SGCD (sarcoglycan delta)
- POMGNT1 (protein O-linked mannose N-acetylglucosaminyltransferase 1 (beta 1,2-))
- DAG1 (dystroglycan 1)
- GMPPB (GDP-mannose pyrophosphorylase B)
- TRIM32 (tripartite motif containing 32)
- POPDC3 (popeye domain cAMP effector 3)
- POMGNT2 (protein O-linked mannose N-acetylglucosaminyltransferase 2 (beta 1,4-))
- ANO5 (anoctamin 5)
- TCAP (titin-cap)
- HMGCR (3-hydroxy-3-methylglutaryl-CoA reductase)
- CAPN3 (calpain 3)
- DES (desmin)
- SGCB (sarcoglycan beta)
- CRPPA (CDP-L-ribitol pyrophosphorylase A)
- VDR (vitamin D receptor)
- DYSF (dysferlin)
- LIMS2 (LIM zinc finger domain containing 2)
- JAG2 (jagged canonical Notch ligand 2)
- POMT1 (protein O-mannosyltransferase 1)
- PLEC (plectin)
- SGCA (sarcoglycan alpha)
- POMK (protein O-mannose kinase)
- LDB3 (LIM domain binding 3)
- FKTN (fukutin)
- FKRP (fukutin related protein)
- POPDC1 (popeye domain cAMP effector 1)
- TTN (titin)
- LAMA2 (laminin subunit alpha 2)
- SGCG (sarcoglycan gamma)
- TOR1AIP1 (torsin 1A interacting protein 1)
